Organism: Homo sapiens
Source: Enrichr library Cancer Cell Line Encyclopedia
Set type: genes highly expressed in a cancer cell line relative to other lines
Resource: https://portals.broadinstitute.org/ccle/home

Genes (109):
- MARCHF4
- ADAMTS18 (ADAM metallopeptidase with thrombospondin type 1 motif 18)
- ADAMTS6 (ADAM metallopeptidase with thrombospondin type 1 motif 6)
- ADTRP (androgen dependent TFPI regulating protein)
- AJAP1 (adherens junctions associated protein 1)
- AK5 (adenylate kinase 5)
- AOX1 (aldehyde oxidase 1)
- ARC (activity regulated cytoskeleton associated protein)
- BDNF-AS (BDNF antisense RNA)
- BEND2 (BEN domain containing 2)
- CACNA2D4 (calcium voltage-gated channel auxiliary subunit alpha2delta 4)
- CCDC61 (coiled-coil domain containing 61)
- CD93 (CD93 molecule)
- CDH18 (cadherin 18)
- CDK17 (cyclin dependent kinase 17)
- CFAP251 (cilia and flagella associated protein 251)
- CHRNA9 (cholinergic receptor nicotinic alpha 9 subunit)
- CLDN14 (claudin 14)
- COL27A1 (collagen type XXVII alpha 1 chain)
- COLEC10 (collectin subfamily member 10)
- CSF3 (colony stimulating factor 3)
- DDX43 (DEAD-box helicase 43)
- DLC1 (DLC1 Rho GTPase activating protein)
- DNAH11 (dynein axonemal heavy chain 11)
- DRP2 (dystrophin related protein 2)
- ELK3 (ETS transcription factor ELK3)
- EPG5 (ectopic P-granules 5 autophagy tethering factor)
- ESM1 (endothelial cell specific molecule 1)
- F2RL2 (coagulation factor II thrombin receptor like 2)
- FBXL21P (F-box and leucine rich repeat protein 21, pseudogene)
- FGF5 (fibroblast growth factor 5)
- GABRA1 (gamma-aminobutyric acid type A receptor subunit alpha1)
- GPAM (glycerol-3-phosphate acyltransferase, mitochondrial)
- GPR65 (G protein-coupled receptor 65)
- HAS2 (hyaluronan synthase 2)
- HIC1 (HIC ZBTB transcriptional repressor 1)
- IL1A (interleukin 1 alpha)
- IL1B (interleukin 1 beta)
- IL31RA (interleukin 31 receptor A)
- KCNJ5-AS1 (KCNJ5 antisense RNA 1)
- KIAA1549L (KIAA1549 like)
- KISS1 (KiSS-1 metastasis suppressor)
- KRT33B (keratin 33B)
- KRT34 (keratin 34)
- KRTAP4-8 (keratin associated protein 4-8)
- KRTAP4-9 (keratin associated protein 4-9)
- LINC00290 (long independently transcribed non-coding RNA 290)
- LINC00308 (long independently transcribed non-coding RNA 308)
- LINC00317 (long independently transcribed non-coding RNA 317)
- LINC00460 (long independently transcribed non-coding RNA 460)
- LINC01551 (long independently transcribed non-coding RNA 1551)
- LOC100130938
- LOC100505592
- LOC100505668
- LOC100505797
- LOC100506238
- LOC100506731
- LOC152225
- LOC283867
- LOC641364
- LRRC7 (leucine rich repeat containing 7)
- MAGEB2 (MAGE family member B2)
- MAPKAP1 (MAPK associated protein 1)
- MC1R (melanocortin 1 receptor)
- MGC12916 (uncharacterized protein MGC12916)
- MOK (MOK protein kinase)
- MPP4 (MAGUK p55 scaffold protein 4)
- MSR1 (macrophage scavenger receptor 1)
- MTHFD2L (methylenetetrahydrofolate dehydrogenase (NADP+ dependent) 2 like)
- MYO7B (myosin VIIB)
- NAGS (N-acetylglutamate synthase)
- NEMP2 (nuclear envelope integral membrane protein 2)
- NETO1 (neuropilin and tolloid like 1)
- NLRP3 (NLR family pyrin domain containing 3)
- NRP2 (neuropilin 2)
- NTM (neurotrimin)
- ODAD2 (outer dynein arm docking complex subunit 2)
- PAPPA2 (pappalysin 2)
- PAX3 (paired box 3)
- PBX2 (PBX homeobox 2)
- PCDHB6 (protocadherin beta 6)
- PCDHB7 (protocadherin beta 7)
- PKD1L1-AS1 (PKD1L1 antisense RNA 1)
- POLM (DNA polymerase mu)
- POU4F2 (POU class 4 homeobox 2)
- PRKCE (protein kinase C epsilon)
- PRKG1 (protein kinase cGMP-dependent 1)
- PTCHD4 (patched domain containing 4)
- QTGAL (queuosine-tRNA galactosyltransferase)
- ROBO4 (roundabout guidance receptor 4)
- RP1-177G6.2
- SAGE1 (sarcoma antigen 1)
- SDCCAG8 (SHH signaling and ciliogenesis regulator SDCCAG8)
- SERPINB7 (serpin family B member 7)
- SLC6A15 (solute carrier family 6 member 15)
- SOCS3 (suppressor of cytokine signaling 3)
- SPATA22 (spermatogenesis associated 22)
- SPATA31G1 (SPATA31 subfamily G member 1)
- STPG3 (sperm-tail PG-rich repeat containing 3)
- SYT9 (synaptotagmin 9)
- TAFA2 (TAFA chemokine like family member 2)
- TMEM204 (transmembrane protein 204)
- TMPRSS15 (transmembrane serine protease 15)
- TNIP3 (TNFAIP3 interacting protein 3)
- TRPV3 (transient receptor potential cation channel subfamily V member 3)
- VSTM1 (V-set and transmembrane domain containing 1)
- WDR87 (WD repeat domain 87)
- WHRN (whirlin)
- ZHX3 (zinc fingers and homeoboxes 3)

Set: LOXIMVI SKIN
